# Weill-Marchesani syndrome 3

Organism: Rattus norvegicus
Source: Alliance of Genome Resources disease annotations
Evidence codes: IEA electronic annotation

A Weill-Marchesani syndrome that has material basis in homozygous mutation in the LTBP2 gene on chromosome 14q24.

Associated genes (1):
- Ltbp2 (latent transforming growth factor beta binding protein 2): implicated via orthology, IEA based on LTBP2 (Hsa)

Identifier: DOID:0061275
Synonyms: WMS3
Parent terms: is a Weill-Marchesani syndrome; is a autosomal recessive disease; is a Congenital Limb Deformities
